Organism: Sus scrofa
Source: miEAA, miRBase Chromosomes mature

microRNAs (1):
ssc-miR-4338

microRNA set: Chromosome UScaf3901
